Organism: Homo sapiens
Source: Probes & Drugs

Targets (6):
- AMPC: biochemical pActivity 4.2
- HPGD (15-hydroxyprostaglandin dehydrogenase): biochemical pActivity 4.7
- TGR: biochemical pActivity 4.35
- L3MBTL1 (L3MBTL histone methyl-lysine binding protein 1): biochemical pActivity 4.55
- PTPN11 (protein tyrosine phosphatase non-receptor type 11): biochemical pActivity 5.45
- TDP1 (tyrosyl-DNA phosphodiesterase 1): biochemical pActivity 4.1

Compound: PD226693
